Factor: ZNF202 (zinc finger protein 202)
Species: Homo sapiens
Database: GTRD 20.06
Method: at least one ChIP-seq meta-cluster of the factor in the promoter, -1000 to +100 bp from the transcription start site

Bound genes (103):
ENSG00000254929, SLC6A1, HAPLN2, TUBGCP3, FAM168A, AC004528.2, ZNF358, RNU6-826P, ENSG00000272692, NAPSA, ENSG00000270839, ZNF280D, TRIP12, WTIP, CD160, CPEB1-AS1, EXOSC2, RFX4, SOBP, SEC62, EZR, ENSG00000258101, EBF1, ENSG00000251550, RPS20P17,
RND1, LINC00567, FMN2, GGACT, PRKAG2, FHL1P1, BRINP3-DT, MTO1, MIR4428, SCN3B, NCKAP1L, NR2F1-AS1, BAIAP2L1, CPEB1, CCNG1, CCSER1, ZDHHC17, ENSG00000240052, ENSG00000272192, PLCL2, HAPLN4, Y_RNA, SDC4, ENSG00000273612, RAI14,
AL133368.2, ENSG00000261332, ENSG00000265883, TUBA1C, COPS3, AL445288.1, ENSG00000244490, VANGL1, TNFRSF11A, EBPL, AC118755.1, SYCP2, ENSG00000273988, PCDH17, FCHO2, FES, LINC02202, BRINP3, TDRD12, TRIM15, ASS1P5, AC005393.1, ELOVL2-AS1, HHATL, NLE1,
NPAS3, RHBDD1, TLX1, NOL6, PRKD1, HOXA2, ADA, AC135457.1, PDE7A, ELOVL2, RRN3P1, CWC25, AC008736.2, ETS2, BBX, TTC1, AL078604.2, AC008060.2, IL20RA, ENSG00000151327, ENSG00000267321, OR1X5P, HEBP2, UBE2Q2P13, MDFIC,
ALDOA, BORCS6, SNAP25
